# TOR signaling (GO:0031929)

Organism: Drosophila melanogaster
Source: FlyEnrichr library GO Biological Process 2018
Set type: genes annotated to a Gene Ontology biological process

Genes (20):
CG9578, drk, gig, Lnk, Lst8, Nprl2, Nprl3, PRAS40, Pvr, PVRAP, raptor, Ras85D, REPTOR, REPTOR-BP, rictor, Shc, Sin1, Socs16D, mTor, Tsc1
